Organism: Candida parapsilosis CDC317
Source: Gene Ontology annotations
Aspect: biological process
Evidence codes: IEA electronic annotation

Genes annotated directly (3):
- ASC1 (40S ribosomal protein RACK1): acts upstream of or within, IEA
- CPAR2_600900 (uncharacterized protein): acts upstream of or within, IEA
- RGD1 (Rgd1p): acts upstream of or within, IEA

GO term: negative regulation of cell integrity MAPK cascade
Any process that stops, prevents or reduces the frequency, rate or extent of a cell integrity MAPK cascade.
Identifier: GO:1903138
Synonyms: negative regulation of cell integrity MAPK pathway
Parent terms: is a negative regulation of stress-activated MAPK cascade; is a regulation of cell integrity MAPK cascade
Regulates: negatively regulates cell integrity MAPK cascade
